# Fungal Keratitis

Organism: Rattus norvegicus
Source: Rat Genome Database disease ontology annotations
Evidence codes: ISO sequence orthology

Fungal infection of the cornea which can follow from an injury or from wearing contact lenses. It usually develops very quickly, and if left untreated, can cause blindness.

Genes annotated directly (5):
- Clec7a (C-type lectin domain containing 7A): ISO PMID:26963514 | treatment, ISO PMID:26963514
- Crlf2 (cytokine receptor-like factor 2): treatment, ISO PMID:38593508
- Tlr4 (toll-like receptor 4): ISO PMID:20617171
- Trem1 (triggering receptor expressed on myeloid cells 1): ISO PMID:26963514 | treatment, ISO PMID:26963514
- Tslp (thymic stromal lymphopoietin): disease progression, ISO PMID:29550278; ISO PMID:30853520 | treatment, ISO PMID:38593508

Identifier: DOID:9004055
Synonyms: fungal infection of cornea; keratomycosis; mycotic keratitis
Parent terms: is a keratitis; is a Fungal Eye Infections
